Organism: Homo sapiens
Source: Harmonizome dataset DisGeNET Gene-Disease Associations
Set type: disease
Association: gene-disease associations curated from genetic association studies
Measurement: genetic association by data aggregation from genome-wide association and other genetic association studies

Genes (20):
- ANTXR2 (ANTXR cell adhesion molecule 2)
- CDA (cytidine deaminase)
- CES1 (carboxylesterase 1)
- CES2 (carboxylesterase 2)
- COX8A (cytochrome c oxidase subunit 8A)
- DPYD (dihydropyrimidine dehydrogenase)
- EEF1A2 (eukaryotic translation elongation factor 1 alpha 2)
- ELN (elastin)
- ENOSF1 (enolase superfamily member 1)
- IL2 (interleukin 2)
- IL6 (interleukin 6)
- MACF1 (microtubule actin crosslinking factor 1)
- MTHFR (methylenetetrahydrofolate reductase)
- MVD (mevalonate diphosphate decarboxylase)
- SLC6A4 (solute carrier family 6 member 4)
- SPRY2 (sprouty RTK signaling antagonist 2)
- TNF (tumor necrosis factor)
- TSPAN33 (tetraspanin 33)
- TYMS (thymidylate synthetase)
- VWF (von Willebrand factor)

Set: Hyalinosis, Systemic
Link: https://www.disgenet.org/browser/0/1/0/C2745948
